Transcription factor: ZNF763 (zinc finger protein 763)
Species: Homo sapiens
Database: ChEA3 tissue library, heart
Content: genes co-expressed with the factor in samples of this tissue

Co-expressed genes (300):
ZSCAN26, ZNF14, ZNF502, ZNF572, ZNF615, EFCAB7, TAF9B, ZFP2, ASTE1, LANCL1, CCDC121, SEPSECS, ZNF304, ZNF181, ZNF432, PDIK1L, RADX, ZBED8L, ZNF77, FMO4, DCLRE1A, CFAP418, ACTR6, DHX32, PIH1D2,
DCTN6, OXR1, ZNF33A, FASTKD3, ERI2, ZNF823, POLR2B, KIAA1143, COPS4, ZNF271P, MAP10, ZNF12, HBP1, ETAA1, DUS4L, WDR48, ABCA11P, BBS10, ZNF420, ANKMY2, EXOC1, RAB28, SDAD1P1, ZNF211, ARMCX5,
THAP12, PEX12, WDR5B, ZNF415, SFR1, AGGF1, ARL14EP, ZNF155, BBS2, GLRB, ZNF658B, ZNF833P, MED7, DNAJC28, SWT1, AP5M1, RP11-111K18.1, STX7, EXOC6B, MMUT, ZBTB26, AF186192.5, ZNF180, ZNF17, ZNF501,
RP11-863K10.4, RBAK, CRNKL1, ZFR, RAD21, GORAB, ZNF836, PNRC2, ZNF230, MTNAP1, FPGT, RABL3, METTL18, RCHY1, GUF1, ZNF491, ELMOD2, RNF170, ZNF132, FBXO34, AMZ2, MICU1, ZNF684, ZNF487, ZNF577,
NBN, PRELID3B, KRABD4, GFM2, EMC2, YAE1, MORC3, ATG4C, ZNF248, RNF146, ARHGAP12, ZNF658, PTCD2, MINDY3, ZNF224, ZNF627, ZNF443, GPATCH11, LRRC40, ZNF41, ASNSD1, AASDH, GPRASP2, ING3, GNPDA2,
MSANTD4, THAP9, RRAGB, SLC7A6OS, LYRM2, ZNF709, RNF139, ABRAXAS2, CUL5, IBTK, ZBTB1, ZFP37, TIGD7, PALS1, CBY3, ZNF614, IFT88, PSMC6, QTMAN, LZIC, CUL2, RLIG1, EIF2A, NME5, URI1,
KLHDC2, STXBP3, TRIM23, ZNF449, PRORP, LAMTOR3, NEK1, KRIT1, ZNF184, COX15, FAM120AOS, CCDC126, XPA, ZBTB6, AC074141.1, ZFP3, KBTBD3, DDX1, COG3, HEMK2, FAM218A, USP16, ZNF542P, CCDC43, TADA1,
MIA2, NHLRC3, CLEC5A, FBXL3, JAZF1, ARL6, IFTAP, AP3M2, CGGBP1, WDSUB1, C1orf74, RCBTB1, NADK2, SNX7, MBLAC2, MTRF1, EPC2, PIBF1, PRMT9, DDX59, AC006116.27, TCAIM, PEX2, COA5, ARV1,
IMMP1L, SMN2, KATNA1, HYLS1, VPS45, GOPC, BIVM, ZNF354A, AGK, TBC1D12, PNPLA8, TBC1D19, CDC23, HLTF, SMAD5, CDC40, TMEM126B, ZMYM5, CDKL3, KMT5B, ZNF75D, IFIT5, SAXO6, PPWD1, C10orf88,
ODR4, BRCC3, ZNF480, SRRD, FASTKD2, POLR3F, FCF1P2, ZFP62, ZDHHC17, GTF2B, SCP2, NMD3, DIXDC1, EXOG, LRPPRC, ZNF416, HSF2, SPATA7, RAD17, ZNF700, VPS35, EXD2, ZNF558, NARS1, CYP39A1,
ABITRAM, OPA1, MAP3K7, TOP2B, JAK2, TSEN15, CMTR2, ZNF790, FBXO3, SUZ12, EIF5, PPP2R3C, QRSL1, CCDC91, ENTPD5, RWDD4, ZNF610, ANKRA2, NR1D2, ZKSCAN4, DHX29, ZNF880, DZIP3, FAM185BP, MANEA,
ANXA9, BLZF1, COMMD10, PEX1, ULK2, RNF13, ATG14, RP11-466H18.1, ZNF510, DPM1, ZNF625-ZNF20, UFL1, YME1L1, SPIRE1, CBLL1, TOPORS, TGDS, SF3B1, ZNF266, USP41P, ATG5, ARMCX3, MRPS35, GDE1, ALDH9A1
